Organism: Mus musculus
Source: miEAA, GO Annotations mature

microRNAs (1):
mmu-miR-30c-5p

microRNA set: negative regulation of cholesterol biosynthetic process (GO:0045541)
